Organism: Homo sapiens
Source: Harmonizome dataset GO Cellular Component Annotations 2023
Set type: cellular component
Association: gene-cellular component associations from curated gene annotations
Measurement: association by literature curation

Genes (20):
ABCB6, TLR8, AP2S1, ATG16L1, AP2B1, CLEC16A, TPCN2, TASL, AP2A2, CLTC, TLR7, RNF167, LDLR, TLR9, TLR3, PCSK9, CLTA, AP2A1, SLC15A4, AP2M1

Set: endolysosome membrane
The lipid bilayer surrounding an endolysosome. An endolysosome is a transient hybrid organelle formed by fusion of a late endosome with a lysosome. (Gene Ontology, GO_0036020)
Link: http://amigo.geneontology.org/amigo/term/GO:0036020
